Organism: Homo sapiens
Source: miEAA, GO Annotations indirect mature

microRNAs (65):
hsa-miR-1-3p, hsa-miR-106b-5p, hsa-miR-1228-5p, hsa-miR-1287-5p, hsa-miR-139-3p, hsa-miR-17-5p, hsa-miR-204-5p, hsa-miR-20a-5p, hsa-miR-20b-5p, hsa-miR-21-5p, hsa-miR-211-5p, hsa-miR-26b-5p, hsa-miR-3135b, hsa-miR-329-3p, hsa-miR-335-5p, hsa-miR-33b-3p, hsa-miR-342-3p, hsa-miR-3606-3p, hsa-miR-362-3p, hsa-miR-3675-3p, hsa-miR-3692-5p, hsa-miR-377-3p, hsa-miR-3941, hsa-miR-4269, hsa-miR-4282,
hsa-miR-4287, hsa-miR-4446-5p, hsa-miR-4514, hsa-miR-4649-5p, hsa-miR-4684-5p, hsa-miR-4685-3p, hsa-miR-4691-5p, hsa-miR-4692, hsa-miR-4706, hsa-miR-4755-5p, hsa-miR-4781-5p, hsa-miR-483-3p, hsa-miR-486-3p, hsa-miR-488-5p, hsa-miR-5006-3p, hsa-miR-513a-3p, hsa-miR-513c-3p, hsa-miR-515-3p, hsa-miR-519d-3p, hsa-miR-519d-5p, hsa-miR-519e-3p, hsa-miR-603, hsa-miR-623, hsa-miR-6715b-5p, hsa-miR-6721-5p,
hsa-miR-6729-5p, hsa-miR-6771-3p, hsa-miR-6778-3p, hsa-miR-6791-3p, hsa-miR-6792-3p, hsa-miR-6808-5p, hsa-miR-6825-5p, hsa-miR-6829-3p, hsa-miR-6836-3p, hsa-miR-6893-5p, hsa-miR-7106-5p, hsa-miR-766-5p, hsa-miR-8485, hsa-miR-93-5p, hsa-miR-940

microRNA set: retinal cone cell development (GO:0046549)
